GO term: mannokinase activity
Species: Candida parapsilosis CDC317
Database: Gene Ontology annotations
Description: Catalysis of the reaction: ATP + D-mannose = ADP + D-mannose 6-phosphate.
Identifier: GO:0019158
Parent terms: is a hexokinase activity
Aspect: molecular function
Evidence codes: IEA electronic annotation

Genes annotated directly (2):
- HXK2 (hexokinase 2): enables, IEA
- GLK1 (glucokinase): enables, IEA
